Gene list: regulation of cell cycle process
Species: Homo sapiens
Database: Harmonizome dataset GO Biological Process Annotations 2025
Description: Any process that modulates a cellular process that is involved in the progression of biochemical and morphological phases and events that occur in a cell during successive cell replication or nuclear replication events. (Gene Ontology, GO_0010564)
Link: http://amigo.geneontology.org/amigo/term/GO:0010564
Set type: biological process
Association: gene-biological process associations from curated gene annotations
Measurement: association by literature curation

Genes (147):
SIX3 SPAG5 AURKB HMGA2 PHF10 USP44 BBS4 SH3GLB1 CALM3 KIF2B PUM1 KIF13A ANKK1 KNTC1 DPF1 TIPIN PBRM1 CCNL2 ZFYVE26 CEP250 L3MBTL1 CDK11A CCDC8 PDXP TXLNG
BCL7C CDK11B SMARCB1 DAPK3 CEP85 ATF5 UVRAG ARID1A RPRD1B KIF11 KNSTRN CCDC66 DPF3 CCNL1 AHCTF1 KIF2C CDCA2 CDK15 PRC1 KLHL21 SMARCA4 NUDT16 SFRP1 PROC USP51
FBXO5 DCUN1D3 AURKC CALM1 SMARCD1 CTNNB1 RAB11A LOC100533997 PLK1 CDK5 OBSL1 MYC LEF1 ENTR1 MARK4 BUB1 PIK3R4 PDZD2 ARID2 PLK3 BIRC6 SMARCC2 MYO19 NUGGC CUL9
RAB11FIP4 BRD7 CDK16 RPL23 MYBBP1A BIN1 PKMYT1 ZW10 ZNF207 ARID1B BCL7B BORA SOX9 PPP2R2D CDK14 GIT1 MAP9 INSM1 BECN1 USP19 YTHDF2 INSM2 CETN2 BCL7A AICDA
FBXO43 FSD1 CALM2 CDC25C ACTL6A BCL2L1 CDC42 CDK18 RRP8 CUL7 AURKA ZWILCH ECT2 RCC1 SMARCA2 CAV2 ACTL6B CDK17 SETD2 POTEF SMARCD3 SMARCC1 SND1 DPF2 PIK3C3
CDKN2B SMARCE1 NEK2 PRMT5 PRPF40A CHEK1 DBF4B E4F1 SMARCD2 GPER1 RACGAP1 ATXN10 KLHL9 RAB11FIP3 KIF20A PUM2 CCP110 MKI67 KLHL13 DBF4 KIF20B PPP2R2A
